Organism: Caenorhabditis elegans
Source: WormEnrichr library Coexpression Predicted GO Biological Process 2018
Set type: genes predicted for the term from their co-expression with genes already linked to it

Genes (74):
air-1, apx-1, arch-1, asfl-1, atx-3, blos-2, C33A11.2, cdc-42, ced-2, ced-9, chin-1, chk-1, cks-1, coq-4, cpar-1, csn-5, dph-3, dscc-1, exo-3, F30F8.10, F45G2.9, F49C12.11, fkb-2, fsn-1, gfl-1,
gpd-4, gsp-2, gtf-2H2C, gtf-2H3, his-72, hrpa-1, idi-1, JC8.4, lin-54, mafr-1, mag-1, mals-1, mdt-20, mex-5, mif-3, mrps-11, mxl-1, oma-2, par-5, phf-5, pig-1, puf-3, pup-2, rheb-1, rnf-5,
sam-4, samp-1, sao-1, scc-1, snr-2, snr-3, snr-4, spd-1, tac-1, taf-13, tbc-20, tbp-1, tdpt-1, trpp-1, trpp-3, trpp-5, tsen-34, tsen-54, ubc-16, ubh-2, vps-22, wee-1.3, Y74C10AL.2, zwl-1

Set: positive regulation of cysteine-type endopeptidase activity involved in apoptotic process (GO:0043280)
